Set: foxg1
Organism: Homo sapiens
Source: Harmonizome dataset GeneRIF Biological Term Annotations
Set type: biological term
Association: gene-biological term associations from literature-supported statements describing functions of genes
Measurement: association by literature curation
forkhead box G1. This locus encodes a member of the forked-head transcription factor family. The encoded protein, which functions as a repressor, may play a role in brain development. Mutations at this locus have been associated with Rett syndrome. [provided by RefSeq, Feb 2012] (NCBI Entrez Gene Database, 2290)

Genes (10):
- BMI1 (BMI1 proto-oncogene, polycomb ring finger)
- FOXG1 (forkhead box G1)
- GSX2 (GS homeobox 2)
- H3-3A (H3.3 histone A)
- MEIS2 (Meis homeobox 2)
- MIR9-2 (microRNA 9-2)
- MIR9-3 (microRNA 9-3)
- NCOA3 (nuclear receptor coactivator 3)
- NR2E1 (nuclear receptor subfamily 2 group E member 1)
- TLE6 (TLE family member 6, subcortical maternal complex member)
